Organism: Homo sapiens
Source: Enrichr library Rare Diseases GeneRIF Gene Lists
Set type: genes associated with a disease
Resource: https://www.ncbi.nlm.nih.gov/gene/about-generif

Genes (15):
SIX5, EYA2, SIX6, OTX2, COL2A1, EYA1, COCH, RBCK1, PAX2, KCTD1, HNF1B, PAX1, SHARPIN, SIX1, TFAP2A

Gene list: Branchiooculofacial syndrome
